TBX2 (T-box transcription factor 2)
Homo sapiens, ChEA3, ARCHS4 co-expression library

Content: the 300 genes whose expression follows the factor's most closely across public RNA-seq samples

Co-expressed genes (300):
LAD1, ARHGAP8, EFCAB8, GSTT1, ARHGEF15, CBS, H2BC9, GREB1, TFF1, IGFBP2, IRX2, OR2T6, HNRNPKP2, H4C5, CCKAR, CYP2T1P, CAND2, SLC13A5, KRT18P13, OR7E55P, OACYLP, H1-5, ATG9B, SULF2, KCNA7,
CAPN13, OR7E59P, MED1, TRIM21, TMCO5A, SPANXD, RPL24P8, ST6GALNAC4, DNAJC5B, CD300LD, OR10R1P, PTGFRN, KIAA2012, OR7E101P, NUS1P1, PPIAP19, GDF5-AS1, BDNF, GGTLC1, HHATL, ATP8A2P3, GALNT17, LAYN, PRR5-ARHGAP8, KAZN,
CDC42P6, OR7E24, TGFB1I1, PEBP1P2, ECI1, ABRAXAS2, GTF2H2C, OR52W1, PRDX1P1, SLC6A14, GAGE12E, RAD54L2, CIBAR1P2, HNF1B, ZNF343, CT47A12, BATF3, ZNF849P, SPDEF, FOXH1, RARRES2P11, AKT1, SSU72P6, EFCAB3, OR7E31P,
IL9RP3, CDA, LRRC37A7P, ZNF436, POMT1, NUTM2HP, SNX15, MAGEA2B, USP21, ATP6V0D2, RPL7P50, RPL30P11, KRTAP4-2, C4BPB, RABL2A, RPS7P4, CHAT, NRG4, MARVELD3, H2BC10, P2RX5-TAX1BP3, HNRNPKP1, RPS15AP25, SH3RF2, RAB1C,
PPIAP11, EDIL3, TP53TG3B, AHRR, CDCA3, FIBIN, MYL9, SLC2A11, SORCS2, PIH1D1, IGF2BP2, KRTAP2-1, CSPG4P12, MBD5, FDX1P1, FAM174A, RPL5P22, PABPC1P11, CLTB, TAX1BP3, CNN3, TBC1D16, H2BC4, PRR29, PLCG1,
FANCA, TYMS, SNTG2, LDHBP2, H2AC20, NEK9, ACSL5, FBXW9, CCDC162P, HMCES, HSPB1, NME1, HNRNPKP4, SLC25A21, IFI16, LHFPL4, SHB, KLF17, ARL8A, REXO1L1P, FAAP20, EIF4A1P10, RPS6KB1, CRTAP, RAB1B,
PCDHGA10, GAGE2E, CBX4, NR6A1, PTX3, BCAS3, TTLL10, OR7E12P, RHEB, PPIC, DMKN, ADPRS, ID1, NAMPTP1, TCEAL9, TLX2, POLR2J, RIBC1, TRIM37, HMGA2, GATA3, ULK1, SEPTIN7P2, H1-4, IRGQ,
MYH13, ATP5F1C, KRT18P34, APPBP2, ATF4P4, G6PD, GNPTAB, PRDM7, KRTAP5-14P, IGHD1-1, IGHD1-14, IGHD1-20, IGHD1-26, IGHD1-7, IGHD1OR15-1A, IGHD1OR15-1B, IGHD2-21, IGHD4-11, IGHD4-17, IGHD4-23, IGHD4-4, IGHD4OR15-4A, IGHD4OR15-4B, IGHD5-12, IGHD5-18,
IGHD5-24, IGHD5-5, IGHD5OR15-5A, IGHD5OR15-5B, IGHD6-13, IGHD6-19, IGHD6-25, IGHD6-6, IGHD7-27, IGHVIII-22-2, TRBD1, TRDD1, TRDD2, TRDD3, NMTRS-TGA3-1, TRIM60P10Y, ELOCP4, IGHD3OR15-3A, IGHD3OR15-3B, TSPY21P, ELOCP13, MT1M, TRAF7, YWHAEP2, SERBP1P6,
NTHL1, GPR107, TSPY16P, IGHD2OR15-2A, IGHD2OR15-2B, MTND3P3, ASB3, UNC50, PTPN14, ATP10B, SIGLEC30P, ELOCP9, ESR1, CDY8P, EIF5AP4, OR51F5P, PANO1, ATP8B2, MTND3P20, ITPK1, CRIM1, EMP2, MLPH, SLC6A7, TWF2,
SMARCD2, NCKAP5L, OR7E43P, KRT8, TMEM121, MFAP4, TMED2, PPARG, SLC39A1, OSGEP, FEZ2, APBB1IP, CACNG4, SPTSSB, C2orf92, EFEMP2, IGKV2D-36, HAND2, CENPB, INO80E, EMILIN1, CSF2RA, SCARF2, NEUROD4, EIF4EBP1,
H2BC7, ELOCP10, ELOCP34, ME1, SNRPD3, CELSR2, THOC5, TUBBP1, CRIPTOP1, TRAK1, IRS1, NCOA3, SFT2D2, USP9YP24, BRK1P2, USP32, ADCK5, DDI2, CLIC4P1, ZNF512B, KCNC3, DLAT, BTBD1, CDH1, CD151
